# phosphatidylglycerol binding (GO:1901611)

Organism: Homo sapiens
Source: miEAA, GO Annotations indirect mature

microRNAs (91):
hsa-miR-18b-5p hsa-miR-657 hsa-miR-6768-5p hsa-miR-6083 hsa-miR-1468-3p hsa-miR-4635 hsa-miR-6880-5p hsa-miR-615-3p hsa-miR-92b-3p hsa-miR-331-3p hsa-miR-335-5p hsa-miR-26b-5p hsa-miR-6799-5p hsa-miR-20b-5p hsa-miR-519b-3p hsa-miR-5692b hsa-miR-3680-3p hsa-miR-6511b-5p hsa-miR-527 hsa-miR-7106-5p hsa-miR-519d-3p hsa-miR-369-3p hsa-miR-6779-5p hsa-miR-6811-5p hsa-miR-142-3p
hsa-miR-196a-3p hsa-miR-20a-5p hsa-miR-1233-3p hsa-miR-548x-5p hsa-miR-548t-3p hsa-miR-106a-5p hsa-miR-129-2-3p hsa-miR-431-5p hsa-miR-488-3p hsa-miR-548d-3p hsa-miR-6883-5p hsa-miR-126-3p hsa-miR-3689c hsa-miR-497-3p hsa-miR-765 hsa-miR-6516-5p hsa-miR-129-1-3p hsa-miR-4678 hsa-miR-1277-5p hsa-miR-92a-3p hsa-miR-6785-5p hsa-miR-548au-3p hsa-miR-548t-5p hsa-miR-557 hsa-miR-1273h-5p
hsa-miR-140-3p hsa-miR-7-5p hsa-miR-552-3p hsa-miR-526b-3p hsa-miR-4789-5p hsa-miR-519c-3p hsa-miR-6780a-5p hsa-miR-548aw hsa-miR-374b-5p hsa-miR-518a-5p hsa-miR-106b-5p hsa-miR-93-5p hsa-miR-149-3p hsa-miR-4672 hsa-miR-5692c hsa-miR-935 hsa-miR-374a-5p hsa-miR-3665 hsa-miR-192-5p hsa-miR-548aj-5p hsa-miR-519a-3p hsa-miR-548g-5p hsa-miR-548aa hsa-miR-548ap-3p hsa-miR-7847-3p
hsa-miR-32-5p hsa-miR-548v hsa-miR-30b-3p hsa-miR-5011-5p hsa-miR-548az-5p hsa-miR-507 hsa-miR-190a-3p hsa-miR-548f-5p hsa-miR-6778-5p hsa-miR-17-5p hsa-miR-1233-5p hsa-miR-3689b-3p hsa-miR-4728-5p hsa-miR-5003-3p hsa-miR-3689a-3p hsa-miR-450b-5p
